Transcription factor: Ssb (small RNA binding exonuclease protection factor La)
Species: Mus musculus
Database: TFLink, small-scale evidence

Targets (1):
- Lamb1 (laminin B1): inferred by curator [TRRUST]; PMID 21896617, 29087512
